CUX1 (Homo sapiens): relations recorded in curated interaction databases

CUX1 interacts with ACKR2 (BioGRID) [PMID 33961781]; ANAPC2 (BioGRID) [PMID 34079125]; APEX1 (BioGRID) [PMID 34079125]; AR (BioGRID) [PMID 33640491]; ASF1A (BioGRID) [PMID 34079125]; ATP2A1 (BioGRID) [PMID 33961781]; ATP2A3 (BioGRID) [PMID 33961781]; B4GAT1 (BioGRID) [PMID 33961781]; BET1 (IntAct/BioGRID) [PMID 29568061, 33961781]; BIN1 (IntAct/BioGRID/HPRD) [PMID 16169070]; BMI1 (IntAct) [PMID 34316702]; BTF3 (BioGRID) [PMID 33644029]; C3AR1 (BioGRID) [PMID 33961781]; C3orf52 (BioGRID) [PMID 33961781]; CA12 (IntAct/HPRD) [PMID 16169070]; CAV1 (BioGRID) [PMID 34079125]; CBX3 (BioGRID) [PMID 34079125]; CCNA1 (BioGRID) [PMID 11584018]; CCNB1 (BioGRID) [PMID 20729212]; CDC25A (HPRD) [PMID 11584018]; CDK1 (BioGRID/HPRD) [PMID 11584018]; CDK7 (BioGRID) [PMID 11584018]; CELF1 (IntAct) [PMID 31413325]; CENPA (BioGRID) [PMID 34079125]; CFTR (IntAct) [PMID 36012204].
CUX1 interacts with CHAF1B (IntAct) [PMID 35914814]; CHD3 (BioGRID) [PMID 28977666]; CHRNA1 (BioGRID) [PMID 33961781]; CHRNA4 (BioGRID) [PMID 33961781]; CIC (BioGRID) [PMID 29844126]; CIT (BioGRID) [PMID 31586073]; CLEC4A (BioGRID) [PMID 33961781]; CLSTN2 (BioGRID) [PMID 33961781]; CNBP (IntAct) [PMID 17353931]; COA3 (BioGRID) [PMID 33961781]; CPSF1 (BioGRID) [PMID 29395067]; CREBBP (BioGRID) [PMID 10852958]; CTNNB1 (BioGRID) [PMID 27684187]; CTSL (HPRD) [PMID 15099520]; CUL1 (BioGRID) [PMID 34237211]; CUX2 (BioGRID) [PMID 33961781]; CXCR4 (BioGRID) [PMID 33961781]; CYTH2 (HPRD) [PMID 12052827]; DOT1L (BioGRID) [PMID 35850772]; EBAG9 (BioGRID) [PMID 34079125]; ECT2 (BioGRID) [PMID 22990118]; EHMT2 (BioGRID/HPRD) [PMID 15269344]; ELAC2 (IntAct/BioGRID/HPRD) [PMID 16169070]; EN1 (IntAct/BioGRID) [PMID 35140242]; ERGIC2 (BioGRID) [PMID 34079125].
CUX1 interacts with ESR2 (BioGRID) [PMID 29509190]; EXT2 (IntAct/BioGRID) [PMID 28514442, 33961781]; F2RL1 (BioGRID) [PMID 33961781]; FBXO38 (BioGRID) [PMID 30804394]; FEV (IntAct/BioGRID) [PMID 35140242]; FMR1 (IntAct/BioGRID) [PMID 26949739]; FOXD3 (IntAct/BioGRID) [PMID 25609649]; FOXE1 (IntAct/BioGRID) [PMID 25609649]; FOXG1 (IntAct/BioGRID) [PMID 25609649]; FOXJ2 (IntAct/BioGRID) [PMID 25609649]; FOXK2 (IntAct/BioGRID) [PMID 25609649]; FOXL1 (IntAct/BioGRID) [PMID 35140242]; FOXN1 (IntAct/BioGRID) [PMID 25609649]; FOXO1 (IntAct/BioGRID) [PMID 25609649]; FOXP1 (IntAct/BioGRID) [PMID 25609649]; FOXQ1 (IntAct/BioGRID) [PMID 25609649]; GABRE (BioGRID) [PMID 26186194]; GAN (BioGRID) [PMID 26460568]; GATA2 (IntAct/BioGRID) [PMID 35140242]; GOLGA5 (BIND/HPRD) [PMID 15718469]; GP9 (BioGRID) [PMID 33961781]; GPR182 (BioGRID) [PMID 33961781]; GPRC5B (BioGRID) [PMID 33961781]; GRHL1 (IntAct) [PMID 35013237]; H2BC10 (BioGRID) [PMID 34079125].
CUX1 interacts with H2BC3 (BioGRID) [PMID 27248496]; H2BC4 (BioGRID) [PMID 34079125]; H2BC6 (BioGRID) [PMID 34079125]; H2BC7 (BioGRID) [PMID 34079125]; H2BC8 (BioGRID) [PMID 34079125]; H3-3A (BioGRID) [PMID 36089195]; H3-3B (BioGRID) [PMID 36089195]; H3C1 (IntAct/BioGRID) [PMID 29568061, 34079125, 36089195]; H3C10 (IntAct/BioGRID) [PMID 29568061, 34079125, 36089195]; H3C11 (IntAct/BioGRID) [PMID 29568061, 34079125, 36089195]; H3C12 (IntAct/BioGRID) [PMID 29568061, 34079125, 36089195]; H3C2 (IntAct/BioGRID) [PMID 29568061, 34079125, 36089195]; H3C3 (IntAct/BioGRID) [PMID 29568061, 34079125, 36089195]; H3C4 (IntAct/BioGRID) [PMID 29568061, 34079125, 36089195]; H3C6 (IntAct/BioGRID) [PMID 29568061, 34079125, 36089195]; H3C7 (IntAct/BioGRID) [PMID 29568061, 34079125, 36089195]; H3C8 (IntAct/BioGRID) [PMID 29568061, 34079125, 36089195]; H4C1 (BioGRID) [PMID 27248496, 30804502]; H4C11 (BioGRID) [PMID 27248496, 30804502]; H4C12 (BioGRID) [PMID 27248496, 30804502]; H4C13 (BioGRID) [PMID 27248496, 30804502]; H4C14 (BioGRID) [PMID 27248496, 30804502]; H4C15 (BioGRID) [PMID 27248496, 30804502]; H4C16 (BioGRID) [PMID 27248496, 30804502]; H4C2 (BioGRID) [PMID 27248496, 30804502].
CUX1 interacts with H4C3 (BioGRID) [PMID 27248496, 30804502]; H4C4 (BioGRID) [PMID 27248496, 30804502]; H4C5 (BioGRID) [PMID 27248496, 30804502]; H4C6 (BioGRID) [PMID 27248496, 30804502]; H4C8 (BioGRID) [PMID 27248496, 30804502]; H4C9 (BioGRID) [PMID 27248496, 30804502]; HDAC1 (BioGRID) [PMID 34709266, 35271311]; HLA-DQA1 (BioGRID) [PMID 26186194, 28514442, 33961781]; HMGB1 (HPRD) [PMID 11748221]; HNF1B (IntAct/BioGRID) [PMID 35140242]; HNF4A (IntAct/BioGRID) [PMID 35140242]; HNRNPL (BioGRID) [PMID 28611215]; HRAS (IntAct) [PMID 30194290]; IL3RA (BioGRID) [PMID 33961781]; ILKAP (IntAct/BioGRID) [PMID 28330616]; IRF2 (IntAct/BioGRID) [PMID 30833792]; ITM2C (BioGRID) [PMID 33961781]; JTB (BioGRID) [PMID 33961781]; JUN (IntAct) [PMID 25609649]; KAT2B (BioGRID/HPRD) [PMID 10852958]; KCND3 (BioGRID) [PMID 17725712]; KDM1A (BioGRID) [PMID 34709266]; KLF4 (IntAct/BioGRID) [PMID 35140242]; KRAS (IntAct) [PMID 30194290]; KRT8 (IntAct/BioGRID) [PMID 30021884].
CUX1 interacts with KXD1 (BioGRID) [PMID 33961781]; LAMP1 (IntAct/BioGRID) [PMID 28514442, 33961781]; LHX2 (IntAct/BioGRID) [PMID 35140242]; LHX3 (IntAct/BioGRID) [PMID 35140242]; LPAR2 (BioGRID) [PMID 33961781]; LRRC61 (BioGRID) [PMID 33957083]; MAGEA10 (IntAct/BioGRID) [PMID 26186194, 28514442, 33961781]; MAX (IntAct/BioGRID) [PMID 20936779]; MEN1 (BioGRID) [PMID 35850772]; MYB (IntAct/BioGRID) [PMID 35140242]; MYOD1 (IntAct/BioGRID) [PMID 35140242]; NCBP2 (IntAct) [PMID 26382858]; NDUFB8 (BioGRID) [PMID 33961781]; NFATC1 (IntAct/BioGRID) [PMID 25609649]; NFIC (IntAct/BioGRID) [PMID 35140242]; NFIX (IntAct/BioGRID) [PMID 35140242]; NIT1 (BioGRID) [PMID 26344197]; NR3C1 (BioGRID) [PMID 31182584]; NRAS (IntAct/BioGRID) [PMID 30194290]; NTRK1 (BioGRID) [PMID 25921289]; NUP50 (BioGRID) [PMID 34079125]; NUP62 (BioGRID) [PMID 33961781]; P2RY6 (IntAct/BioGRID) [PMID 30833792]; P2RY8 (BioGRID) [PMID 33961781]; PARP1 (BioGRID) [PMID 34079125].
CUX1 interacts with PAX5 (BioGRID) [PMID 25609649]; PAX6 (IntAct/BioGRID) [PMID 35140242]; PBXIP1 (BioGRID) [PMID 33961781]; PCNA (BioGRID) [PMID 35831314]; PINK1 (BioGRID) [PMID 31300519]; PLEKHA4 (BioGRID) [PMID 31091453]; PLPPR2 (BioGRID) [PMID 33961781]; POTEB3 (IntAct/BioGRID) [PMID 28514442]; PTH1R (BioGRID) [PMID 26186194]; RAB1A (BioGRID) [PMID 35271311]; RAB1B (BioGRID) [PMID 35271311]; RAB30 (IntAct/BioGRID) [PMID 28514442, 33961781]; RB1 (IntAct/BioGRID/HPRD) [PMID 12891711]; RB1CC1 (BioGRID) [PMID 34226595]; RBBP4 (BioGRID) [PMID 37689310]; RBPJ (IntAct/BioGRID) [PMID 25609649]; RCOR1 (BioGRID) [PMID 34709266]; RECQL5 (IntAct/BioGRID/HPRD) [PMID 16169070]; RICTOR (BioGRID) [PMID 35973513]; RNF146 (IntAct) [PMID 21799911]; SACM1L (BioGRID) [PMID 35271311]; SAR1A (BioGRID) [PMID 35844135]; SATB1 (BioGRID/HPRD) [PMID 10373541]; SDC3 (HPRD) [PMID 8662884]; SIDT2 (BioGRID) [PMID 33961781].
CUX1 interacts with SKP2 (BioGRID) [PMID 34237211]; SLC15A3 (IntAct/BioGRID) [PMID 30833792]; SLC39A12 (IntAct/BioGRID) [PMID 28514442, 33961781]; SLC39A4 (IntAct/BioGRID) [PMID 26186194, 28514442, 33961781]; SOX15 (IntAct/BioGRID) [PMID 35140242]; SOX2 (IntAct/BioGRID) [PMID 21532573, 23667531, 28794006, 34732716, 35140242]; SOX4 (IntAct/BioGRID) [PMID 35140242]; SOX5 (IntAct/BioGRID) [PMID 35140242]; SOX6 (IntAct/BioGRID) [PMID 35140242]; SOX9 (IntAct/BioGRID) [PMID 35140242]; SP7 (IntAct/BioGRID) [PMID 35140242]; SPATS2L (IntAct/BioGRID) [PMID 26496610]; SRF (IntAct) [PMID 35016035]; SSBP3 (IntAct/BioGRID) [PMID 30833792]; STX6 (IntAct/BioGRID) [PMID 26186194, 28514442, 33961781, 34079125]; SUMO2 (BioGRID) [PMID 19394292]; SYCE1 (BioGRID) [PMID 33961781]; TACC3 (IntAct/BioGRID) [PMID 26496610]; TBXT (IntAct/BioGRID) [PMID 35140242]; TCF7L2 (IntAct/BioGRID) [PMID 30833792]; TEAD1 (IntAct/BioGRID) [PMID 35140242]; TERF2IP (BioGRID) [PMID 34079125]; TFAM (BioGRID) [PMID 32877691]; TIPARP (BioGRID) [PMID 35439318]; TLE3 (BioGRID) [PMID 37689310].
CUX1 interacts with TLE4 (BioGRID) [PMID 19332113]; TLX1 (IntAct/BioGRID) [PMID 35140242]; TLX2 (IntAct/BioGRID) [PMID 35140242]; TLX3 (IntAct/BioGRID) [PMID 35140242]; TMEM59 (BioGRID) [PMID 33961781]; TMEM68 (BioGRID) [PMID 33961781]; TNFRSF9 (BioGRID) [PMID 33961781]; TNFSF18 (BioGRID) [PMID 33961781]; TP53BP1 (BioGRID) [PMID 22990118]; TRIM25 (BioGRID) [PMID 29117863]; TRIM67 (BioGRID) [PMID 36215168]; TSPAN15 (BioGRID) [PMID 33961781]; TTYH1 (BioGRID) [PMID 33961781]; UNC93B1 (IntAct/BioGRID) [PMID 30833792]; VIRMA (BioGRID) [PMID 29507755]; WDR83 (IntAct/BioGRID) [PMID 26186194, 28514442, 33961781]; ZDHHC12 (BioGRID) [PMID 33961781]; ZDHHC5 (IntAct) [PMID 31402609]; ZFPL1 (BioGRID) [PMID 34079125]; ZNF330 (BioGRID) [PMID 34079125]; ZNF512B (BioGRID) [PMID 33961781]; ZRANB1 (BioGRID) [PMID 35944360].